Disease: autosomal recessive craniometaphyseal dysplasia
Species: Mus musculus
Database: Rat Genome Database disease ontology annotations
Description: A craniometaphyseal dysplasia that has material basis in homozygous mutation in the GJA1 gene on chromosome 6q22.
Identifier: DOID:0080802
Synonyms: CMDR; craniometaphyseal dysplasia, autosomal recessive type
Parent terms: is a autosomal recessive disease; is a craniometaphyseal dysplasia; is a Crouzon syndrome
Evidence codes: IAGP association of genotype and phenotype; ISO sequence orthology

Genes annotated directly (1):
- Gja1 (gap junction protein, alpha 1): IAGP from MouseDO; ISO from CTD; ISO from OMIM; 1 more
